glucocorticoid deficiency 5
Mus musculus, Alliance of Genome Resources disease annotations

A familial glucocorticoid deficiency that has material basis in homozygous mutation in the TXNRD2 gene on chromosome 22q11.

Identifier: DOID:0061244
Synonyms: GCCD5; TXNRD2-related condition
Parent terms: is a autosomal recessive disease; is a familial glucocorticoid deficiency; is a Adrenal Insufficiency
Evidence codes: IEA electronic annotation

Associated genes (1):
- Txnrd2 (thioredoxin reductase 2): implicated via orthology, IEA based on TXNRD2 (Hsa)
